Organism: Homo sapiens
Source: miEAA, GO Annotations indirect mature

microRNAs (121):
hsa-miR-122-5p, hsa-miR-1225-3p, hsa-miR-1233-3p, hsa-miR-1247-3p, hsa-miR-1267, hsa-miR-1285-5p, hsa-miR-1296-5p, hsa-miR-1297, hsa-miR-1304-3p, hsa-miR-143-5p, hsa-miR-144-3p, hsa-miR-148b-5p, hsa-miR-155-5p, hsa-miR-16-1-3p, hsa-miR-1827, hsa-miR-192-5p, hsa-miR-193b-3p, hsa-miR-1976, hsa-miR-203a-3p, hsa-miR-20a-3p, hsa-miR-215-5p, hsa-miR-216a-5p, hsa-miR-24-3p, hsa-miR-2467-3p, hsa-miR-26a-5p,
hsa-miR-26b-5p, hsa-miR-2909, hsa-miR-3120-5p, hsa-miR-3135b, hsa-miR-3136-5p, hsa-miR-3160-3p, hsa-miR-34b-3p, hsa-miR-3606-3p, hsa-miR-3613-3p, hsa-miR-3614-5p, hsa-miR-3652, hsa-miR-3658, hsa-miR-3664-3p, hsa-miR-3664-5p, hsa-miR-367-5p, hsa-miR-3677-5p, hsa-miR-371b-5p, hsa-miR-373-5p, hsa-miR-374a-5p, hsa-miR-377-5p, hsa-miR-4257, hsa-miR-4266, hsa-miR-4277, hsa-miR-4279, hsa-miR-4284,
hsa-miR-4423-5p, hsa-miR-4430, hsa-miR-4439, hsa-miR-4453, hsa-miR-4460, hsa-miR-4465, hsa-miR-4487, hsa-miR-4512, hsa-miR-4538, hsa-miR-455-3p, hsa-miR-4639-3p, hsa-miR-4683, hsa-miR-4695-5p, hsa-miR-4711-3p, hsa-miR-4722-3p, hsa-miR-4722-5p, hsa-miR-4727-3p, hsa-miR-4762-5p, hsa-miR-4768-3p, hsa-miR-4779, hsa-miR-504-3p, hsa-miR-510-5p, hsa-miR-512-5p, hsa-miR-513a-3p, hsa-miR-513c-3p,
hsa-miR-5186, hsa-miR-544a, hsa-miR-5579-3p, hsa-miR-558, hsa-miR-5680, hsa-miR-5693, hsa-miR-5698, hsa-miR-574-5p, hsa-miR-584-3p, hsa-miR-6086, hsa-miR-616-5p, hsa-miR-6499-3p, hsa-miR-6499-5p, hsa-miR-6500-3p, hsa-miR-6501-5p, hsa-miR-6513-3p, hsa-miR-6516-5p, hsa-miR-665, hsa-miR-6727-3p, hsa-miR-6747-3p, hsa-miR-6750-3p, hsa-miR-6781-5p, hsa-miR-6791-3p, hsa-miR-6794-3p, hsa-miR-6807-5p,
hsa-miR-6808-5p, hsa-miR-6828-5p, hsa-miR-6829-3p, hsa-miR-6840-3p, hsa-miR-6867-5p, hsa-miR-6874-3p, hsa-miR-6888-3p, hsa-miR-6888-5p, hsa-miR-6893-5p, hsa-miR-6894-5p, hsa-miR-6895-5p, hsa-miR-7160-3p, hsa-miR-744-3p, hsa-miR-7856-5p, hsa-miR-8062, hsa-miR-888-5p, hsa-miR-892a, hsa-miR-935, hsa-miR-940, hsa-miR-943, hsa-miR-99a-5p

microRNA set: MCM8-MCM9 complex (GO:0097362)
